Mouse 132 L2/3 IT PPP
Mus musculus, Enrichr library Allen Brain Atlas 10x scRNA 2021

Set type: marker genes of a cell type
Resource: https://portal.brain-map.org/

Up-regulated or higher (6):
Acvr2a Pole4 Gm28905 Npsr1 Trpm3 Slc4a4

Down-regulated or lower (177):
1500011B03Rik, Ablim1, Acadl, Actg1, Actr1b, Adar, Agtpbp1, Akap9, Amph, Ap2a2, Ap2b1, Aplp2, Arfgef3, Arhgef9, Atcay, Atf4, Atp5f1a, Atp5f1b, Atp5pb, Atp6ap1, Atp6v0e2, Atp6v1b2, Atp6v1c1, Atp6v1e1, Atrnl1,
BC005624, Bend6, Bsg, Bsn, Cacna1c, Calr, Canx, Casc3, Cbarp, Ccnc, Cdc42, Cds2, Cend1, Cep170b, Chd3, Clip3, Clstn3, Commd6, Csde1, Csnk1a1, Ctsb, Dgkg, Dnaja1, Dnm1l, Dscaml1,
Eef2, Eid1, Eif4g2, Elavl3, Eno2, Epb41l1, Eps15, Rufy3, G3bp1, Gdap1, Gdi1, Ghitm, Gnl3l, Gns, Got1, Got2, Gria1, Grina, H2bc27, Habp4, Hmgn3, Hnrnpc, Hnrnpk, Hspa8, Hycc2,
Idh3a, Il1rapl1, Iqcb1, Khdc4, Kidins220, Large1, Larp4b, Lpgat1, Lrp11, Lrrtm3, Lrrtm4, Mad1l1, Map7d2, Mapk8, Mapk8ip2, Mdh1, mt-Nd3, mt-Nd5, Mtch1, Ncoa1, Nedd4, Neurod2, Nf1, Nfe2l1, Nfib,
Nisch, Nudt19, Ociad1, Pafah1b2, Paxx, Pcbp2, Pcdh17, Pdxp, Pebp1, Peg3, Pgam1, Ppme1, Ppp2ca, Ppp2r1a, Praf2, Prkaca, Prrc2c, Ptprg, Ptprn, Ptprs, Purg, Rab10, Rab14, Rab1a, Rab3a,
Rab7, Rnf14, Rnf220, Rpl18, Rpl27-ps3, Rpl28, Rpl36, Rplp0, Rps20, Rps28, Scamp5, Scn2b, Selenok, Selenot, Septin3, Set, Slc24a2, Slc6a17, Smdt1, Smim13, Sms, Snap47, Snca, Son, Spag5,
Srcin1, Ssh2, Stau2, Stox2, Stx1b, Sult4a1, Sumf1, Sv2a, Swi5, Syngr1, Tcaf1, Tenm1, Timm8b, Tlk2, Tmem132b, Tmem179, Tpi1, Trim35, Tspan3, Tspyl1, Ttc19, Tubb4a, Unc13a, Vdac1, Zcchc18,
Zfp329, Zmynd8
